Disease: neurodevelopmental disorder with poor growth and behavioral abnormalities
Species: Saccharomyces cerevisiae S288C
Database: Alliance of Genome Resources disease annotations
Description: An autosomal recessive intellectual developmental disorder that is characterized by global developmental delay, moderately to severely impaired intellectual development, often with absent speech, and behavioral abnormalities, including hyperactivity, short attention span, and ADHD and that has material basis in homozygous or compound heterozygous mutation in the ATP9A gene on chromosome 20q13.
Identifier: DOID:0081444
Synonyms: NEDGBA
Parent terms: is a autosomal recessive intellectual developmental disorder; is a Growth Disorders
Evidence codes: IEA electronic annotation

Associated genes (1):
- NEO1 (aminophospholipid-translocating P4-type ATPase NEO1): implicated via orthology, IEA based on ATP9A (Hsa), Atp9a (Mmu)
